Organism: Homo sapiens
Source: miEAA, GO Annotations indirect mature

microRNAs (56):
hsa-miR-5691 hsa-miR-1229-5p hsa-miR-6748-5p hsa-miR-6769a-5p hsa-miR-8089 hsa-miR-326 hsa-miR-5193 hsa-miR-637 hsa-miR-3144-5p hsa-miR-4691-5p hsa-miR-330-5p hsa-miR-670-3p hsa-miR-3907 hsa-miR-7155-5p hsa-miR-338-3p hsa-miR-6732-5p hsa-miR-6792-3p hsa-miR-676-3p hsa-miR-877-3p hsa-miR-3909 hsa-miR-3191-3p hsa-miR-6749-3p hsa-miR-18a-3p hsa-miR-4700-5p hsa-miR-2355-3p
hsa-miR-7110-5p hsa-miR-92a-3p hsa-miR-6805-3p hsa-miR-3132 hsa-miR-32-5p hsa-miR-4667-5p hsa-miR-92b-3p hsa-miR-6766-5p hsa-miR-4257 hsa-miR-3194-3p hsa-miR-660-3p hsa-miR-6842-5p hsa-miR-6756-5p hsa-miR-197-5p hsa-miR-6881-3p hsa-miR-6847-5p hsa-miR-1238-3p hsa-miR-1293 hsa-miR-6745 hsa-miR-6810-5p hsa-miR-6852-3p hsa-miR-6752-5p hsa-miR-1236-3p hsa-miR-8065 hsa-miR-363-5p
hsa-miR-6769b-5p hsa-miR-608 hsa-miR-4651 hsa-miR-4483 hsa-miR-4652-5p hsa-let-7b-5p

microRNA set: parallel fiber (GO:1990032)
